CAB39L (Homo sapiens): relations recorded in MSigDB transcription factor motif sets

CAB39L has its expression controlled by FOXI1; FOXO4; GFI1; HNF4A; LEF1; YY1; ZNF384.